Organism: Canis lupus familiaris
Source: Gene Ontology annotations
Aspect: molecular function
Further genes annotated only to more specific terms: 326
Evidence codes: IEA electronic annotation; ISS sequence or structural similarity

Genes annotated directly (1):
- RPE65 (retinoid isomerohydrolase RPE65): enables, IEA; ISS

Genes annotated directly: enables, IEA (56):
TPI1, A0A8I3P9X3, FKBP8, PPIE, A0A8I3NVG7, AIP, A0A8I3N2V9, PPIA, FKBP2, A0A8I3PK62, PPIL2, PPIF, A0A8I3P0E7, A0A8I3MNX6, PPWD1, FKBP15, FKBP1A, A0A8I3MVI9, PIN4, FKBP3, A0A8I3P1J5, PPIL6, LOC119881669, PPIH, CYP2J2,
FKBP7, LOC100686132, PPIG, GPI, PBLD, A0A8I3NGH1, RANBP2, FKBP11, LOC483905, PPIL3, PPID, FKBP4, PIN1, NKTR, LOC607841, PPIL1, A0A8I3NBZ4, FKBP9, A0A8I3PUW8, PPIL4, FKBP1B, CWC27, PPIB, FKBP6, LOC119880472,
PPIC, FKBP10, A0A8I3PMY7, MMUT, GALM, FUOM

GO term: isomerase activity
Catalysis of the geometric or structural changes within one molecule. Isomerase is the systematic name for any enzyme of EC class 5.
Identifier: GO:0016853
Parent terms: is a catalytic activity
Child terms with annotated genes: racemase and epimerase activity (14); cis-trans isomerase activity (57); intramolecular oxidoreductase activity (44); intramolecular transferase activity (27); peroxynitrite isomerase activity (1); macromolecular conformation isomerase activity (238)
